Organism: Rattus norvegicus
Source: Rat Genome Database disease ontology annotations
Evidence codes: ISO sequence orthology

Genes annotated directly (1):
- Abca3 (ATP binding cassette subfamily A member 3): ISO PMID:22337229

Further genes annotated to more specific terms (3):
- Gls (glutaminase)
- Ralgapa1 (Ral GTPase activating protein catalytic subunit alpha 1)
- Tnnc2 (troponin C2, fast skeletal type)

Disease: neonatal respiratory failure
A respiratory failure that is characterized by inadequate gas exchange by the respiratory system in neonates.
Identifier: DOID:11161
Synonyms: respiratory failure of newborn
Parent terms: is a respiratory failure
Child terms with annotated genes: congenital myopathy 15 (1); developmental and epileptic encephalopathy 71 (1); NEURODEVELOPMENTAL DISORDER WITH HYPOTONIA, NEONATAL RESPIRATORY INSUFFICIENCY, AND THERMODYSREGULATION (1)
